# CHEMBL264190

Organism: Homo sapiens
Source: Probes & Drugs

Targets (4):
- MC3R (melanocortin 3 receptor): biochemical pActivity 6.25; cellular pActivity 7.68
- MC4R (melanocortin 4 receptor): biochemical pActivity 6.02; cellular pActivity 6.5
- MC5R (melanocortin 5 receptor): biochemical pActivity 8.43; cellular pActivity 7.68
- MC1R (melanocortin 1 receptor): biochemical pActivity 6.42; cellular pActivity 7.68
